Organism: Homo sapiens
Source: miEAA, GO Annotations indirect mature

microRNAs (404):
hsa-miR-876-5p, hsa-miR-6079, hsa-miR-3123, hsa-miR-4665-5p, hsa-miR-4683, hsa-miR-5590-3p, hsa-miR-595, hsa-miR-762, hsa-miR-3147, hsa-miR-5589-3p, hsa-miR-943, hsa-miR-548e-3p, hsa-miR-302c-5p, hsa-miR-4662a-3p, hsa-miR-1290, hsa-let-7f-5p, hsa-miR-3155b, hsa-miR-19a-3p, hsa-miR-34a-5p, hsa-miR-548c-3p, hsa-miR-519b-5p, hsa-miR-320a-3p, hsa-miR-142-3p, hsa-miR-3155a, hsa-miR-4498,
hsa-miR-891b, hsa-let-7a-5p, hsa-miR-586, hsa-miR-374c-5p, hsa-miR-382-5p, hsa-miR-4253, hsa-miR-3613-3p, hsa-miR-5580-3p, hsa-miR-6888-5p, hsa-miR-4659b-3p, hsa-miR-4671-3p, hsa-miR-8057, hsa-miR-500a-5p, hsa-miR-5001-5p, hsa-miR-4688, hsa-miR-6499-3p, hsa-miR-1909-3p, hsa-miR-130b-3p, hsa-miR-4446-5p, hsa-miR-6823-5p, hsa-miR-6871-3p, hsa-miR-486-3p, hsa-miR-3135a, hsa-miR-3142, hsa-miR-3973,
hsa-miR-6765-5p, hsa-miR-513c-3p, hsa-miR-6728-5p, hsa-miR-9-3p, hsa-miR-548ai, hsa-miR-561-3p, hsa-miR-4742-3p, hsa-miR-3175, hsa-miR-619-3p, hsa-miR-512-3p, hsa-miR-3136-5p, hsa-miR-1281, hsa-miR-25-3p, hsa-let-7g-3p, hsa-miR-574-5p, hsa-miR-4780, hsa-miR-4699-3p, hsa-miR-4696, hsa-miR-2113, hsa-miR-6826-3p, hsa-miR-4778-3p, hsa-miR-518d-5p, hsa-miR-6825-5p, hsa-miR-655-3p, hsa-miR-6795-5p,
hsa-miR-6124, hsa-miR-1250-3p, hsa-miR-7112-3p, hsa-miR-4283, hsa-miR-623, hsa-miR-6862-5p, hsa-miR-3622b-5p, hsa-miR-6818-5p, hsa-miR-4310, hsa-miR-3616-3p, hsa-miR-3680-3p, hsa-miR-193b-5p, hsa-miR-548az-3p, hsa-miR-6873-5p, hsa-miR-30d-3p, hsa-miR-548ag, hsa-miR-5197-3p, hsa-miR-6734-5p, hsa-miR-541-3p, hsa-miR-599, hsa-miR-625-5p, hsa-miR-522-5p, hsa-miR-129-5p, hsa-miR-423-5p, hsa-miR-4306,
hsa-miR-4802-3p, hsa-miR-19b-3p, hsa-miR-4733-3p, hsa-miR-369-3p, hsa-miR-30e-3p, hsa-miR-208a-3p, hsa-miR-6835-5p, hsa-let-7c-3p, hsa-miR-4514, hsa-miR-301a-3p, hsa-miR-6778-5p, hsa-miR-4766-5p, hsa-miR-513a-3p, hsa-miR-4644, hsa-miR-1468-3p, hsa-miR-7851-3p, hsa-miR-4524b-3p, hsa-miR-186-3p, hsa-miR-518f-5p, hsa-miR-122b-3p, hsa-miR-4270, hsa-miR-3148, hsa-miR-29c-3p, hsa-miR-5006-3p, hsa-miR-206,
hsa-miR-4435, hsa-miR-519c-5p, hsa-miR-3606-3p, hsa-miR-130a-3p, hsa-miR-877-3p, hsa-miR-940, hsa-miR-641, hsa-miR-3938, hsa-miR-6726-5p, hsa-miR-5693, hsa-miR-548f-5p, hsa-miR-450b-5p, hsa-miR-3622a-5p, hsa-miR-648, hsa-miR-19b-1-5p, hsa-miR-31-5p, hsa-miR-147a, hsa-miR-4423-3p, hsa-miR-520g-3p, hsa-miR-196a-5p, hsa-miR-550b-2-5p, hsa-miR-920, hsa-miR-4731-5p, hsa-miR-3665, hsa-miR-6867-5p,
hsa-miR-4736, hsa-miR-519a-5p, hsa-miR-564, hsa-miR-100-5p, hsa-miR-653-5p, hsa-miR-6763-5p, hsa-miR-585-5p, hsa-miR-6503-3p, hsa-miR-490-5p, hsa-miR-6808-5p, hsa-miR-5192, hsa-miR-5011-5p, hsa-miR-654-5p, hsa-miR-1911-5p, hsa-miR-4711-5p, hsa-miR-6722-3p, hsa-miR-146a-3p, hsa-miR-340-5p, hsa-miR-3666, hsa-miR-7106-5p, hsa-miR-4311, hsa-miR-6752-5p, hsa-miR-142-5p, hsa-miR-27b-3p, hsa-miR-197-3p,
hsa-miR-196b-5p, hsa-miR-6841-3p, hsa-miR-133a-3p, hsa-miR-6842-5p, hsa-miR-548g-5p, hsa-miR-4716-5p, hsa-miR-375-3p, hsa-miR-4295, hsa-miR-128-3p, hsa-miR-6729-5p, hsa-miR-3187-3p, hsa-miR-21-5p, hsa-miR-4489, hsa-miR-4697-5p, hsa-miR-548x-5p, hsa-miR-208b-3p, hsa-miR-4300, hsa-miR-1207-5p, hsa-miR-4428, hsa-miR-411-5p, hsa-miR-510-5p, hsa-miR-7-5p, hsa-miR-19b-2-5p, hsa-miR-19a-5p, hsa-miR-3924,
hsa-miR-548aw, hsa-miR-211-5p, hsa-miR-598-3p, hsa-miR-1208, hsa-miR-5187-5p, hsa-miR-484, hsa-miR-5696, hsa-miR-6857-5p, hsa-let-7b-5p, hsa-miR-5682, hsa-miR-4492, hsa-miR-432-3p, hsa-miR-4784, hsa-miR-1193, hsa-miR-30c-5p, hsa-miR-3617-5p, hsa-miR-1343-5p, hsa-miR-493-5p, hsa-miR-22-3p, hsa-miR-4701-5p, hsa-miR-6810-5p, hsa-miR-2052, hsa-miR-4441, hsa-miR-4693-3p, hsa-miR-4650-5p,
hsa-miR-6792-5p, hsa-miR-211-3p, hsa-miR-7110-5p, hsa-miR-4709-3p, hsa-miR-4755-3p, hsa-miR-4425, hsa-miR-6721-5p, hsa-miR-106a-3p, hsa-miR-4770, hsa-miR-1246, hsa-miR-4505, hsa-miR-7856-5p, hsa-miR-664b-3p, hsa-miR-4518, hsa-miR-664a-3p, hsa-miR-501-5p, hsa-miR-3184-5p, hsa-miR-1324, hsa-miR-5010-3p, hsa-miR-4678, hsa-miR-21-3p, hsa-miR-548s, hsa-miR-4755-5p, hsa-miR-1261, hsa-miR-29a-3p,
hsa-miR-548aj-5p, hsa-miR-5582-5p, hsa-miR-495-5p, hsa-miR-3167, hsa-miR-17-5p, hsa-miR-744-5p, hsa-miR-6848-5p, hsa-miR-6832-5p, hsa-miR-520h, hsa-miR-4692, hsa-miR-6743-5p, hsa-miR-1279, hsa-miR-548f-3p, hsa-miR-570-3p, hsa-miR-511-3p, hsa-miR-548ar-3p, hsa-miR-548ba, hsa-miR-4538, hsa-miR-647, hsa-miR-1275, hsa-miR-6846-5p, hsa-miR-4487, hsa-miR-6751-5p, hsa-miR-365a-3p, hsa-miR-1825,
hsa-miR-4714-3p, hsa-miR-143-3p, hsa-miR-9500, hsa-miR-5582-3p, hsa-miR-1827, hsa-miR-6882-5p, hsa-miR-4775, hsa-miR-5572, hsa-miR-6791-5p, hsa-miR-523-5p, hsa-miR-583, hsa-miR-382-3p, hsa-miR-5194, hsa-miR-6754-5p, hsa-miR-507, hsa-miR-4639-5p, hsa-miR-590-3p, hsa-miR-3659, hsa-miR-301b-3p, hsa-let-7c-5p, hsa-miR-3150b-3p, hsa-miR-567, hsa-miR-24-3p, hsa-miR-1227-3p, hsa-miR-548an,
hsa-miR-7157-5p, hsa-miR-5591-5p, hsa-miR-4760-3p, hsa-miR-548a-3p, hsa-miR-4773, hsa-miR-223-5p, hsa-miR-410-3p, hsa-miR-634, hsa-miR-4260, hsa-miR-6077, hsa-miR-4763-3p, hsa-miR-30a-3p, hsa-miR-4453, hsa-miR-518e-5p, hsa-miR-3160-5p, hsa-miR-7109-5p, hsa-miR-4280, hsa-miR-588, hsa-miR-1266-5p, hsa-miR-494-3p, hsa-miR-520g-5p, hsa-miR-4649-5p, hsa-miR-520c-5p, hsa-miR-4304, hsa-miR-6505-5p,
hsa-miR-1-3p, hsa-miR-16-5p, hsa-miR-155-5p, hsa-miR-26b-5p, hsa-let-7a-2-3p, hsa-miR-4291, hsa-miR-450a-2-3p, hsa-miR-6738-5p, hsa-miR-1914-3p, hsa-miR-4530, hsa-miR-6875-3p, hsa-miR-1237-5p, hsa-miR-3925-5p, hsa-miR-3978, hsa-miR-5590-5p, hsa-miR-3161, hsa-miR-539-5p, hsa-miR-8055, hsa-miR-6822-3p, hsa-miR-1253, hsa-miR-29b-3p, hsa-miR-4282, hsa-miR-613, hsa-miR-6893-5p, hsa-miR-1972,
hsa-miR-3185, hsa-miR-4439, hsa-miR-181a-5p, hsa-miR-5787, hsa-miR-6088, hsa-miR-454-3p, hsa-miR-1304-5p, hsa-miR-493-3p, hsa-miR-297, hsa-miR-557, hsa-miR-204-5p, hsa-miR-4455, hsa-miR-10a-5p, hsa-miR-6803-5p, hsa-miR-4783-5p, hsa-miR-4777-5p, hsa-miR-502-5p, hsa-miR-185-5p, hsa-miR-6795-3p, hsa-miR-5700, hsa-miR-589-3p, hsa-miR-1276, hsa-miR-2110, hsa-miR-939-5p, hsa-miR-8068,
hsa-miR-890, hsa-miR-4668-5p, hsa-miR-103a-3p, hsa-miR-4781-3p, hsa-miR-579-3p, hsa-miR-331-3p, hsa-miR-6887-5p, hsa-miR-190a-3p, hsa-miR-4668-3p, hsa-miR-570-5p, hsa-miR-4659a-3p, hsa-miR-185-3p, hsa-miR-760, hsa-miR-3163, hsa-miR-1915-5p, hsa-miR-6760-3p, hsa-miR-122-5p, hsa-miR-199b-5p, hsa-miR-1305, hsa-miR-4729, hsa-miR-335-5p, hsa-miR-3150a-3p, hsa-miR-199a-5p, hsa-miR-4524a-3p, hsa-miR-1245b-5p,
hsa-miR-6847-5p, hsa-miR-526a-5p, hsa-miR-4488, hsa-miR-6780b-3p

microRNA set: regulation of cardiac muscle contraction by regulation of the release of sequestered calcium ion (GO:0010881)
